# PMC7311199 F3

Organism: Homo sapiens
Source: Enrichr library PFOCR Pathways 2023
Set type: genes read from a pathway figure of a published paper
Resource: https://pfocr.wikipathways.org/

Genes (11):
- BAX (BCL2 associated X, apoptosis regulator)
- TBK1 (TANK binding kinase 1)
- GSDMD (gasdermin D)
- MLKL (mixed lineage kinase domain like pseudokinase)
- RIPK1 (receptor interacting serine/threonine kinase 1)
- RIPK3 (receptor interacting serine/threonine kinase 3)
- IRF3 (interferon regulatory factor 3)
- CGAS (cyclic GMP-AMP synthase)
- AIM2 (absent in melanoma 2)
- NLRP3 (NLR family pyrin domain containing 3)
- GSDME (gasdermin E)

Study: PMC7311199
